Organism: Homo sapiens
Source: Human Phenotype Ontology gene annotations

Genes with this phenotype in their diseases (1):
- MT-ATP6 (mitochondrially encoded ATP synthase 6): NARP syndrome (ORPHA:644, frequent); NARP syndrome (OMIM:551500)

Phenotype: Corticospinal tract atrophy
Identifier: HP:0007117
Parent terms: is a Atrophy/Degeneration involving the corticospinal tracts
